PMC2810662-gb-2009-10-11-r121-S6.XLSX-Sheet1-SNAI3 SNAI3
Homo sapiens, Enrichr library Rummagene transcription factors

Study: PMC2810662
Set type: gene sets mined from supplementary tables of open-access papers
Resource: https://rummagene.com/

Genes (26):
STAT1, ELK1, NFATC2, KLF4, RXRA, PRDM1, ETS1, RREB1, HOXA11, PPARD, ID1, PPARG, IRF7, CEBPB, KLF10, E2F2, NFYC, EGR1, MAFB, SPIB, BCL6, HOXA9, KLF13, RARG, NOTCH1,
FLI1
